estrone
Homo sapiens, DSigDB

Evidence: approved drug, ChEMBL activity

Targets (2):
- TARDBP (TAR DNA binding protein): Potency 4466.8 nM
- ESR1 (estrogen receptor 1): Potency 11.2 nM
